Regulator: ZFP36L1 (ZFP36 like 1 zinc finger CCCH-type)
Species: Homo sapiens
Database: RegNetwork

Targets (1):
- VEGFA (vascular endothelial growth factor A)
